neolactotetraosylceramide alpha-2,3-sialyltransferase activity (GO:0004513)
Homo sapiens, miEAA, GO Annotations indirect mature

microRNAs (18):
hsa-miR-143-5p, hsa-miR-186-5p, hsa-miR-298, hsa-miR-30a-5p, hsa-miR-30b-5p, hsa-miR-30c-5p, hsa-miR-30d-5p, hsa-miR-30e-5p, hsa-miR-335-5p, hsa-miR-374a-5p, hsa-miR-3944-5p, hsa-miR-4468, hsa-miR-4789-5p, hsa-miR-520d-5p, hsa-miR-524-5p, hsa-miR-6499-3p, hsa-miR-6806-5p, hsa-miR-7-5p
